# increased duration of mitotic DNA damage checkpoint

Organism: Schizosaccharomyces pombe
Source: PomBase single-locus phenotype annotations

A cell cycle checkpoint phenotype in which the duration of cell cycle arrest or delay due to regulation by any mitotic DNA damage checkpoint is greater than in wild type.

Genes whose perturbation gives this phenotype (1):
- tor1 (TORC2 serine/threonine protein kinase Tor1): tor1delta (deletion, Western blot assay) PMID:23703609

Further genes annotated to more specific terms (7):
- rad8 (ATP-dependent chromatin remodeller/ubiquitin-protein ligase E3 Rad8)
- rad51 (RecA family recombinase RAD51)
- wdr70 (WD repeat-containing protein)
- kpa1 (DinB-like DNA repair polymerase kappa)
- csk1 (cyclin-dependent kinase-activating kinase Csk1)
- eso1 (mitotic cohesin N-acetyltransferase/DNA polymerase eta Eso1 fusion protein)
- rhp18 (postreplication repair E3 ubiquitin-protein ligase)

Identifier: FYPO:0002341
Synonyms: delayed mitotic DNA damage checkpoint deactivation; prolonged mitotic DNA damage checkpoint
Parent terms: is a abnormal mitotic DNA damage checkpoint
Child terms with annotated genes: increased duration of mitotic DNA damage checkpoint during cellular response to UV (6); increased duration of mitotic DNA damage checkpoint during cellular response to ionizing radiation (1); increased duration of mitotic DNA damage checkpoint during cellular response to methyl methanesulfonate (1)
